# endothelial cell activation

Organism: Gallus gallus
Source: Gene Ontology annotations
Aspect: biological process
Evidence codes: IEA electronic annotation; IMP mutant phenotype; NAS non-traceable author statement

The change in morphology and behavior of an endothelial cell resulting from exposure to a cytokine, chemokine, cellular ligand, or soluble factor.

Genes annotated directly (4):
- TGFB2 (transforming growth factor beta 2): involved in, NAS PMID:17587820
- ATVR1 (serine/threonine-protein kinase receptor): involved in, IMP PMID:15766759
- PRMT5 (protein arginine methyltransferase 5): involved in, IEA
- FOXP1 (forkhead box P1): involved in, IEA

Further genes annotated to more specific terms (1):
TCIM

Identifier: GO:0042118
Parent terms: is a cell activation
Child terms with annotated genes: endothelial cell activation involved in immune response (1)
